Organism: Rattus norvegicus
Source: Gene Ontology annotations
Aspect: molecular function
Evidence codes: IBA biological aspect of ancestor; IEA electronic annotation; ISO sequence orthology; NAS non-traceable author statement; TAS traceable author statement

Genes annotated directly (2):
- Fuca1: enables, NAS PMID:2482732; IEA; IBA; ISO
- Fuca2: enables, TAS PMID:1365839; IEA; IBA; ISO

GO term: alpha-L-fucosidase activity
Catalysis of the reaction: an alpha-L-fucoside + H2O = an alcohol + L-fucose.
Identifier: GO:0004560
Parent terms: is a fucosidase activity
